Organism: Homo sapiens
Source: Harmonizome dataset HMDB Metabolites of Enzymes
Set type: metabolite
Association: protein-metabolite associations by manual literature curation
Measurement: association by literature curation

Genes (34):
SLC27A1 LIPC APOC3 LIPE MTTP CETP CES1 APOA1 APOA4 PLB1 LIPG DGAT2 LIPA MOGAT1 PNLIP P4HB CEL LIPF PNPLA4 DGAT1 PNLIPRP1 APOE APOA5 CPT1A MOGAT2
MOGAT3 APOB PNPLA3 CPT1B PNLIPRP2 MGLL LPL CD36 CPT2

Set: TG(20:4(8Z,11Z,14Z,17Z)/16:1(9Z)/22:5(7Z,10Z,13Z,16Z,19Z))
Link: http://www.hmdb.ca/metabolites/HMDB55578
